left handed roller WBPhenotype:0000501
Caenorhabditis elegans, WormEnrichr library Phenotypes WormBase 2018

Set type: genes associated with a phenotype

Genes (10):
- dpy-10 (Cuticle collagen dpy-10)
- dpy-2 (Cuticle collagen dpy-2)
- dpy-3 (Nematode cuticle collagen N-terminal domain-containing protein)
- dpy-7 (Cuticle collagen dpy-7)
- dpy-8 (Nematode cuticle collagen N-terminal domain-containing protein)
- rol-1 (Nematode cuticle collagen N-terminal domain-containing protein)
- rol-3 (Protein roller-3)
- rol-8 (Cuticle collagen 6)
- sqt-1 (Cuticle collagen sqt-1)
- sqt-3 (Collagen triple helix repeat protein;Cuticle collagen 1)
